Organism: Homo sapiens
Source: ChEA3, ARCHS4 co-expression library
Content: the 300 genes whose expression follows the factor's most closely across public RNA-seq samples

Co-expressed genes (300):
PRRC2B, FBXL19, PRRC2A, MAZ, RABL6, CDC42BPB, ZNF768, RNF40, ZNF512B, GTF3C1, TAOK2, LRFN4, CHD4, NACC1, ATN1, RECQL4, ABL1, LMNB2, ZC3H7B, EEF2, GOLGA2P7, ANKRD52, MTA1, NFE2L1, FZR1,
U2AF2, DMPK, HCFC1, ILF3, SCRIB, EIF4G1, ARHGAP35, RAB11FIP3, NLGN2, MEGF8, ERF, HDLBP, SMARCA4, GANAB, HNRNPUL1, NEURL4, UBA1, PIK3R2, HDGF, TRIM28, GCN1, FSCN1, ZNF664, LZTS2, BAG6,
INPPL1, TNPO2, PRPF8, GTF2I, HNRNPL, CENPB, CSNK1E, KDM5C, WIZ, PTMS, BLTP2, PTOV1, SOX12, SELENON, RAI1, MLLT1, LLGL1, SLC4A2, SREBF2, B4GALT2, LARP1, AKT1, FKBP10, SSRP1, LSM14B,
CDK16, PRR12, PPP1R26, HUWE1, CARM1, INCENP, CBX2, ZNF598, ZNF703, PRKCSH, UBQLN4, PLXNA1, SEC16A, TRAF7, FAM168B, SMG5, TIGD5, SF3B3, RAD23B, ELOCP4, NMTRS-TGA3-1, IGHD1-1, IGHD1-14, IGHD1-20, IGHD1-26,
IGHD1-7, IGHD1OR15-1A, IGHD1OR15-1B, IGHD2-21, IGHD4-11, IGHD4-17, IGHD4-23, IGHD4-4, IGHD4OR15-4A, IGHD4OR15-4B, IGHD5-12, IGHD5-18, IGHD5-24, IGHD5-5, IGHD5OR15-5A, IGHD5OR15-5B, IGHD6-13, IGHD6-19, IGHD6-25, IGHD6-6, IGHD7-27, IGHVIII-22-2, TRBD1, TRDD1, TRDD2,
TRDD3, TRIM60P10Y, TSSK5P, USP5, GPR107, LRRC59, IGHD3OR15-3A, IGHD3OR15-3B, TNRC18, ELOCP13, CNOT12, TSPY21P, SCAF1, KRTAP5-14P, PLCG1, SRCAP, RBM15B, CCDC85C, PLXNB2, PTPRS, DYNC1H1, TSPY16P, MTND3P3, STRN4, WFIKKN1,
IGHD2OR15-2A, IGHD2OR15-2B, KPNB1, DDB1, ELOCP9, CLUH, HNRNPAB, TMEM132A, EIF3C, CSNK1D, YWHAEP2, INTS1, GNB1, SIX5, ZNF646, PIP5K1A, CDY8P, PTPA, SUPT6H, OBSL1, AP3D1, PRPF19, DYNLL2, NELFB, KAZALD1,
ACIN1, DNASE1L2, AKT1S1, MTND3P20, TRRAP, B2M, BCAR1, DAB2IP, SETD1A, BTBD2, JPT2, ARHGDIA, NSD2, NT5DC2, ACLY, FAM171A2, DAG1, IGSF3, DVL1, NOP9, IPO7, CDT1, ZNF358, CD276, ZNF219,
UBFD1, CIC, VARS1, IGKV2D-36, DVL3, GLIS2, YBX1, NCOR2, GPSM1, DDR1, ATXN7L3, CUL7, ELOCP10, ELOCP34, LRP3, CIZ1, REPIN1, ADCY6, KIF1C, HS6ST1, CHERP, CDH24, CAD, DBN1, PCNX3,
PCBP2, PTPRF, FUS, DUS1L, MOGS, CPSF1, SLC39A7, TRIO, MTCL2, CASKIN2, MIDN, FKBP4, IRF2BP1, ARVCF, CELSR2, UPF1, RCC2, NDST1, LONP1, GPC1, B4GALNT4, UBTF, PES1, RCOR2, AGAP1,
CRIPTOP1, CACNA1H, PTK7, HIRA, POLR1A, CUEDC1, ZNF205, MLEC, CLTC, ZNF282, KMT2D, DAZAP1, LMNB1, NHSL3, MAST2, TBC1D9B, PCGF2, MYBBP1A, SYMPK, IGF2BP1, NECTIN2, SKI, PSMD3, MPRIP, SNRNP200,
ARHGAP39, HNRNPU, GSE1, GSK3A, SH3GL1, TEAD2, CTNNA1, ATP2A2, USP9YP24, EPHB4, SRRM2, SENP3, TRAF4, BRK1P2, TICRR, DLG5, APP, RPTOR, DDX42, KCTD15, LSS, IRS1, GIPC1, SBF1, VAV2

Transcription factor: ZNF629 (zinc finger protein 629)
